Organism: Drosophila melanogaster
Source: singleCellBase
Tissue: Brain

Markers, PMID 32238425 (1):
- kek1 (kekkon 1)

Cell type: T4_t5a, c, d, Brain
Papers: A combinatorial code of transcription factors specifies subtypes of visual motion-sensing neurons in Drosophila
